ZNF845 (zinc finger protein 845)
Homo sapiens, ChEA3 tissue library, endocrine glands

Content: genes co-expressed with the factor in samples of this tissue

Co-expressed genes (299):
STK4, EXOSC10, SMURF1, SEPTIN7P6, ZNF551, ARMC10, ADAM21, ZNF468, FAM180A, WDR62, EPHA5, CHCHD3, RSU1P3, FGF14, SPDYE6, RELT, SPTLC1P1, EIF4E2, DONSON, MAGEC2, MAGEA3, RP11-330M2.4, NPAT, P4HA3, BAGE2,
MAGEA2, PCBP2P1, DYRK3, RP11-272L13.4, EAF1, MAGEA12, MAGEA2B, RAB8B, REV3L, CDH9, LCORL, GPNMB, HIF1A, RP11-458D21.5, STRIP2, ULK4P3, TUBB2A, RP4-814D15.1, WDR47, NCR3LG1, ZBTB11, GCNT2, RP11-30H9.1, BEND3P1, RALGAPA1P1,
AC002075.3, AMD1, CTD-2116N17.1, MUSK, ZNF410, CSAG1, SUCLA2P2, GPR3, DLEU1, ADAM20P1, RP11-235P11.1, SOCS4, PAGE2, PPP2R2B, PNP, CDK2, PDE12, ZNF525, ACSM4, KRTAP19-1, AC010642.2, SMC5, RAB28P5, MAGEA1, TFRC,
CD70, RP1-283E3.4, PTGS2, MORC3, MFAP3, RP11-959I15.1, MTND4P32, GCNT1P2, RP11-18B3.2, CENPV, AC073091.2, SPC24, MYH13, NOM1, KRT18P54, PAQR3, AP1S2, CTDSPL2, TOPORS, TET1P1, HDGFL1, MTND5P26, FER1L6, HACD2, PDP2,
BAIAP2L1, PPP1R3C, DSCR4, RBL1, RP3-407E4.4, TRPC4, STIL, HMGB1P14, RAC1P9, MRPS6P2, CRYZP1, CHD1, CTBP2P8, COX6A1P2, ZNF680P1, PPP2R1B, ZNF14, MCM7, AHR, NAMPTP1, CTD-2540L5.9, NBPF26, ZNF442, RP11-1070B7.2, RBM24,
LBP, OR52E5, ADAM20, CFHR3, HNRNPA1P29, IFRD1, HELLS, RINT1, RP11-272L13.2, SHOX2, AC002429.5, ZNF887P, FAM91A1, YWHAG, HAUS2, RP1-106C24.1, RAD17P2, FOXD1, NUP153, MRPS18BP2, DUXAP9, RRN3, ZNF878, RP11-447G11.1, ISL2,
CYCS, CBL, CSNK1G1, OTOGL, MAGEA9B, CTC-429C10.7, ZNF365, SRPK2, RBM15, AC009784.4, RP11-59E19.3, SLC19A2, IL1RAP, LRTM3, RP3-406C18.2, GNAT3, PUS7, VCX3A, ZNF844, ZNF57, THAP12P3, FANCB, H3C15, H3C14, ARMH4,
PAGE5, COX7BP1, RP11-406H23.5, RP11-404P21.9, SHQ1, RP11-145E5.5, FEM1C, GJA9, OR52E4, RP11-156P1.2, FBXO32, H3C13, VDAC1P12, ZNF367, AC004980.10, ZNF441, FAM111B, POLR2D, ARHGAP5, CTB-152G17.5, UHRF2, MED6, ZNF35, AC138623.1, NUP58,
WDR89, BDNF, RP11-346C16.1, VKORC1L1, AL022344.2, OR52E6, ZNF761, H2BC17, OR52Q1P, CTD-2561J22.2, OR2L1P, RP11-100G15.12, TAF9, H2BP1, STX5, MOB1A, RP11-15H20.8, RP11-1070B7.3, ZNF805, PPP1R12A, ZNF625-ZNF20, H2BC12L, PAICSP1, ARF1P3, C9orf153,
RP11-950K24.2, MAPK6P3, ATP7A, RP11-244H18.4, KLHL11, ZNF730, RP11-419C19.1, FBXL13, GNG12, PCSK1, RP11-335E8.1, MKLN1, KRT75, ZBTB34, PVR, ULBP3, EGFL6, PPP3CC, STAC2, MTATP6P19, NDUFB8P1, RPL21P121, DUTP2, RRAGD, HNRNPA1P68,
PRL, RIMBP3C, PDHA1P1, NF1P4, FKBP14, GNL2, NEU1, RP11-39C10.1, ZNF433, PAG1, ADM, CCDC18, PHB1P12, C2orf92, FERMT2, DTL, ZNF816-ZNF321P, HIGD2B, MMP16, EIF5A2, PRIM2, NOTCH2NLA, MME, CPEB2, HES4,
SPDYE1, ATAD2, SLC9A7, RP11-225N10.3, RLF, USP36, NUFIP2, CDC25A, RCOR1, RP11-393I2.2, AC012497.2, MTCYBP32, SLC6A8, DSCR8, HRK, DCAF16, MEX3B, OR8G5, MTPN, POLR3D, RP11-560A7.1, SIX4, OCLM, LAMP2
